IKZF5 (IKAROS family zinc finger 5)
Homo sapiens, ChEA3 tissue library, breast

Content: genes co-expressed with the factor in samples of this tissue

Co-expressed genes (300):
C10orf88, RP11-564D11.3, FGFR2, CUZD1, ACADSB, PCP4, FAM24B, RP11-13A1.2, CRISP3, KRT86, PPT1, BPIFA2, CNOT6LP1, FAM24A, PGK2, CYP4B1, PSTK, PLA2G1B, CDK14, ASNS, THAP12, AC109815.2, DUSP6, ALG1L3P, TMEM45B,
AP3M2, AC000041.10, TMEM179, RP5-1193P9.2, RP11-611L7.2, ACER3, KRIT1, SYNGR4, ST3GAL1, GOLGA7, PDE8B, RP11-494O16.3, RP11-282M24.1, CTD-2020P22.1, AF228730.5, KCNJ12, BAIAP2L1, MBTPS2, SDHAF3, BUB3, HOXA10-HOXA9, CH17-248H7.2, OR9P1P, SEPTIN14P21, POLA1,
RLIG1, RNF111, AC126544.4, BANF1P2, DCLRE1A, RP11-12L8.2, AC002127.2, RP11-51F16.9, PEX1, SUMO2P12, BPIFA4P, RP11-927P21.8, MAK16, SERINC3, ST3GAL5, S100P, HYAL1, RP11-107C16.2, EIF2S3, RP11-463O9.1, CPEB4, WARS1P1, RP11-927P21.9, BNIP2, LGALS8,
MTERF1, PTPN20CP, RP1-63P18.2, HTATSF1P2, RBM18, APOO, TRIM55, RSL24D1P6, GFPT1, RP11-848P1.7, CTD-3018O17.5, CLNS1A, TBC1D15, ARRB1, BET1, MCCD1P2, MINDY3, LMTK2, NHLRC2, CLGN, MED28P7, RP11-382B18.5, TENM4, RPL23AP47, PCGF5,
PHKA2, SAXO6, PRR15L, STK4, KIAA1549, UMAD1, PCNP, CNST, CYP3A7-CYP3A51P, GPBP1L1, GS1-124K5.7, ATE1, PAIP2, PRKAA1, EIF1B, SOFU1, RP11-242D8.2, ALG8, NXT2, RNF152, SLC25A13, PRDX4, CTD-3141N22.1, DNAJC19P5, SPRED2,
CH17-39B16.1, LZIC, KAT6A, RP11-266L9.6, C9orf72, ZFAND1, EIF2AK1, RHBDD1, YPEL5, RP11-789L4.1, BABAM2, VDAC3, YWHAB, FOXN2, RHAG, THAP1, STOM, DYNC1I1, RNF19A, RIOK3, RP4-631H13.6, RP11-815I9.5, LRRC8D, PRIMPOL, CXorf58,
ANKIB1, TDP2, RP11-456J20.2, SEPTIN14P2, WDR11, LUC7L2, CEP44, IFRD1, RP11-73E17.3, TSPAN13, SCOC, AFTPH, RCHY1, ZCCHC10, HSPA9, TRMT61B, NDUFC2, CLCN3, HOXD8, MIOS, EIF3M, GNGT1, SFR1, KLF3, NDUFAF4,
RP11-562I5.2, BECN1, CRYM, PREPL, STAMBP, SNAP23, PIP5K1B, EIF1, RP11-242D8.3, RNF2P1, TMEM140, AP000580.1, RP11-173M1.5, EAF2, NARS2, RP11-724O16.1, POC1B, RP11-296A16.1, RP11-206L10.8, BEX2, CYB5D1, MPC1, ZSCAN21, CDC42SE2, C6orf62,
RNF170, UBE2J1, RAP1B, OSER1, ACP1, CCDC28A, MEMO1P1, CRBN, MTRR, VAMP4, AC000041.8, MMUT, ABCC11, AC072052.7, ATF2, VAMP7, AC012512.1, CPSF4L, MFAP3L, CTDSPL2, FASTKD5, TTC33, C21orf140, KLF11, AC011330.5,
PPP1R11, UCP2, CD164, MARCHF6, CYREN, DCK, BBOF1, STN1, CGRRF1, PLEK, ISCA1P4, UBE2B, STK39, TEX2, ARFGEF3, TGFB3, RBM48, EMSY, PDCD10, TAB2, GMCL1, LSMEM1, METAP1D, TLK1, ANKRD49,
KIF2A, NCOA4, ADIPOR1, MTPN, SKP1, ASAP1, LYPLAL1, GABARAPL2, CLDN12, SKIC3, LSM1, SHOC2, MAPRE2, SWT1, MBNL1, LYSMD3, MAX, ARPC1A, TSC22D3, RP11-1113L8.6, TNFSF4, WDR44, OST4, RGS10, RFESD,
FAH, WDSUB1, AKAP9, TCEAL8, HESX1, TENT2, RGS18, ARMC8, NT5C3A, ACADM, RP11-632K20.2, CLEC4A, ZNF25, FRMD3, RP1-149A16.16, LGALSL, MAB21L4, TXNL4B, AL008723.1, RYBP, ABRAXAS2, ZBTB21, ZNF22, RNF138, RAB4A
